Organism: Homo sapiens
Source: Enrichr library BioPlex 2017
Set type: proteins that physically interact with the named protein or belong to its complex
Resource: http://bioplex.hms.harvard.edu/

Genes (20):
- EIF3A (eukaryotic translation initiation factor 3 subunit A)
- EIF3B (eukaryotic translation initiation factor 3 subunit B)
- EIF3C (eukaryotic translation initiation factor 3 subunit C)
- EIF3D (eukaryotic translation initiation factor 3 subunit D)
- EIF3E (eukaryotic translation initiation factor 3 subunit E)
- EIF3H (eukaryotic translation initiation factor 3 subunit H)
- EIF3I (eukaryotic translation initiation factor 3 subunit I)
- EIF3M (eukaryotic translation initiation factor 3 subunit M)
- EIF4A2 (eukaryotic translation initiation factor 4A2)
- EIF4A3 (eukaryotic translation initiation factor 4A3)
- EIF4E (eukaryotic translation initiation factor 4E)
- EIF4E3 (eukaryotic translation initiation factor 4E family member 3)
- EIF4G1 (eukaryotic translation initiation factor 4 gamma 1)
- EIF4G2 (eukaryotic translation initiation factor 4 gamma 2)
- EIF4G3 (eukaryotic translation initiation factor 4 gamma 3)
- IBA57 (iron-sulfur cluster assembly factor IBA57)
- IBTK (inhibitor of Bruton tyrosine kinase)
- KIF1B (kinesin family member 1B)
- PDCD4 (programmed cell death 4)
- RPP25L (ribonuclease P/MRP subunit p25 like)

Gene list: EIF4A1
